Organism: Escherichia coli K-12
Source: Gene Ontology annotations
Aspect: molecular function
Evidence codes: IDA direct assay; IMP mutant phenotype; ISS sequence or structural similarity; NAS non-traceable author statement

Genes annotated directly (4):
- fruA (fructose-specific PTS multiphosphoryl transfer protein FruA): enables, IMP PMID:8626640
- frwB (putative PTS enzyme IIB component FrwB): enables, ISS
- frwD (putative PTS enzyme IIB component FrwD): enables, ISS
- fryB (putative PTS enzyme IIB component FryB): enables, ISS

Complexes and other annotated entities (3):
- Fructose-specific enzyme II complex: enables, IDA PMID:8626640
- Frw fuctose-like enzyme II complex: enables, NAS PMID:7773398
- Frv fructose-like enzyme II complex: enables, NAS PMID:8019415

GO term: protein-phosphocysteine-D-fructose-phosphotransferase system transporter activity
Catalysis of the PEP-dependent, phosphoryl transfer-driven transport of substances across a membrane. The transport happens by catalysis of the reaction: protein S-phosphocysteine + D-fructose(out) = protein cysteine + D-fructose-1-phosphate(in).
Identifier: GO:0090582
Parent terms: is a protein-phosphocysteine-sugar phosphotransferase activity
